superpathway of inositol phosphate compounds
Homo sapiens, Biocyc, Enrichment Map gene sets

Identifier: PWY-6371

Genes (68):
- INPPL1 (inositol polyphosphate phosphatase like 1)
- INPP5A (inositol polyphosphate-5-phosphatase A)
- PIK3R1 (phosphoinositide-3-kinase regulatory subunit 1)
- PLCD3 (phospholipase C delta 3)
- PIK3R3 (phosphoinositide-3-kinase regulatory subunit 3)
- PIK3R4 (phosphoinositide-3-kinase regulatory subunit 4)
- IPMK (inositol polyphosphate multikinase)
- PLCZ1 (phospholipase C zeta 1)
- PIK3CA (phosphatidylinositol-4,5-bisphosphate 3-kinase catalytic subunit alpha)
- SYNJ2 (synaptojanin 2)
- PIK3R2 (phosphoinositide-3-kinase regulatory subunit 2)
- PIP5K1A (phosphatidylinositol-4-phosphate 5-kinase type 1 alpha)
- IPPK (inositol-pentakisphosphate 2-kinase)
- PI4K2A (phosphatidylinositol 4-kinase type 2 alpha)
- PLCE1 (phospholipase C epsilon 1)
- ITPKC (inositol-trisphosphate 3-kinase C)
- PIP5K1C (phosphatidylinositol-4-phosphate 5-kinase type 1 gamma)
- MINPP1 (multiple inositol-polyphosphate phosphatase 1)
- PI4KB (phosphatidylinositol 4-kinase beta)
- PIP4P1 (phosphatidylinositol-4,5-bisphosphate 4-phosphatase 1)
- PIP5K1B (phosphatidylinositol-4-phosphate 5-kinase type 1 beta)
- PLCB2 (phospholipase C beta 2)
- INPP5J (inositol polyphosphate-5-phosphatase J)
- PLCB1 (phospholipase C beta 1)
- PLCD1 (phospholipase C delta 1)
- SACM1L (SAC1 like phosphatidylinositide phosphatase)
- PPIP5K1 (diphosphoinositol pentakisphosphate kinase 1)
- INPP5D (inositol polyphosphate-5-phosphatase D)
- ITPKA (inositol-trisphosphate 3-kinase A)
- PLCB3 (phospholipase C beta 3)
- IP6K3 (inositol hexakisphosphate kinase 3)
- PLCG1 (phospholipase C gamma 1)
- PIP5KL1 (phosphatidylinositol-4-phosphate 5-kinase like 1)
- FIG4 (FIG4 phosphoinositide 5-phosphatase)
- PIK3C2B (phosphatidylinositol-4-phosphate 3-kinase catalytic subunit type 2 beta)
- PIK3R5 (phosphoinositide-3-kinase regulatory subunit 5)
- PIKFYVE (phosphoinositide kinase, FYVE-type zinc finger containing)
- PTEN (phosphatase and tensin homolog)
- INPP5B (inositol polyphosphate-5-phosphatase B)
- PI4KA (phosphatidylinositol 4-kinase alpha)
- MTMR14 (myotubularin related protein 14)
- IP6K2 (inositol hexakisphosphate kinase 2)
- PLCH1 (phospholipase C eta 1)
- PIK3CD (phosphatidylinositol-4,5-bisphosphate 3-kinase catalytic subunit delta)
- MTMR3 (myotubularin related protein 3)
- SYNJ1 (synaptojanin 1)
- PIK3R6 (phosphoinositide-3-kinase regulatory subunit 6)
- PIK3CG (phosphatidylinositol-4,5-bisphosphate 3-kinase catalytic subunit gamma)
- PLCG2 (phospholipase C gamma 2)
- ITPK1 (inositol-tetrakisphosphate 1-kinase)
- PLCB4 (phospholipase C beta 4)
- INPP5K (inositol polyphosphate-5-phosphatase K)
- PIP4K2B (phosphatidylinositol-5-phosphate 4-kinase type 2 beta)
- IP6K1 (inositol hexakisphosphate kinase 1)
- PIK3C2G (phosphatidylinositol-4-phosphate 3-kinase catalytic subunit type 2 gamma)
- PIP4K2C (phosphatidylinositol-5-phosphate 4-kinase type 2 gamma)
- CDIPT (CDP-diacylglycerol--inositol 3-phosphatidyltransferase)
- PIP4P2 (phosphatidylinositol-4,5-bisphosphate 4-phosphatase 2)
- PIK3C2A (phosphatidylinositol-4-phosphate 3-kinase catalytic subunit type 2 alpha)
- ITPKB (inositol-trisphosphate 3-kinase B)
- PLCH2 (phospholipase C eta 2)
- PIK3CB (phosphatidylinositol-4,5-bisphosphate 3-kinase catalytic subunit beta)
- PPIP5K2 (diphosphoinositol pentakisphosphate kinase 2)
- PIP4K2A (phosphatidylinositol-5-phosphate 4-kinase type 2 alpha)
- PLCD4 (phospholipase C delta 4)
- PIK3C3 (phosphatidylinositol 3-kinase catalytic subunit type 3)
- PI4K2B (phosphatidylinositol 4-kinase type 2 beta)
- OCRL (OCRL inositol polyphosphate-5-phosphatase)
